# increased lung tumor incidence

Organism: Mus musculus (genes given as human orthologs)
Source: Harmonizome dataset MPO Gene-Phenotype Associations
Set type: phenotype
Association: gene-phenotype associations from phenotyping studies of knockout mice
Measurement: association by various assays depending on phenotype

greater than the expected number of neoplasms in the lung, usually in the form of a distinct mass, in a specific population in a given time period (Mammalian Phenotype Ontology, MP_0008014)

Genes (87):
- ATAD5 (ATPase family AAA domain containing 5)
- AURKA (aurora kinase A)
- BECN1 (beclin 1)
- BIN3 (bridging integrator 3)
- BRAF (B-Raf proto-oncogene, serine/threonine kinase)
- BTG3 (BTG anti-proliferation factor 3)
- BUB1 (BUB1 mitotic checkpoint serine/threonine kinase)
- BUB1B (BUB1 mitotic checkpoint serine/threonine kinase B)
- CBX7 (chromobox 7)
- CDKN1A (cyclin dependent kinase inhibitor 1A)
- CDKN1B (cyclin dependent kinase inhibitor 1B)
- CDKN2A (cyclin dependent kinase inhibitor 2A)
- CDKN2C (cyclin dependent kinase inhibitor 2C)
- CHUK (component of inhibitor of nuclear factor kappa B kinase complex)
- CUL9 (cullin 9)
- DCLRE1A (DNA cross-link repair 1A)
- DKC1 (dyskerin pseudouridine synthase 1)
- DNA2 (DNA replication helicase/nuclease 2)
- DNAI7 (dynein axonemal intermediate chain 7)
- DOK1 (docking protein 1)
- DOK2 (docking protein 2)
- DOK3 (docking protein 3)
- E2F1 (E2F transcription factor 1)
- EAF2 (ELL associated factor 2)
- F3 (coagulation factor III, tissue factor)
- FEN1 (flap structure-specific endonuclease 1)
- FZR1 (fizzy and cell division cycle 20 related 1)
- GPRC5A (G protein-coupled receptor class C group 5 member A)
- GPX7 (glutathione peroxidase 7)
- HACE1 (HECT domain and ankyrin repeat containing E3 ubiquitin protein ligase 1)
- HCK (HCK proto-oncogene, Src family tyrosine kinase)
- HIC1 (HIC ZBTB transcriptional repressor 1)
- IFNG (interferon gamma)
- IL12RB2 (interleukin 12 receptor subunit beta 2)
- KRAS (KRas proto-oncogene, GTPase)
- LMO7 (LIM domain 7)
- LZTS1 (leucine zipper tumor suppressor 1)
- MAD1L1 (mitotic arrest deficient 1 like 1)
- MAD2L1 (mitotic arrest deficient 2 like 1)
- MCM4 (minichromosome maintenance complex component 4)
- MEN1 (menin 1)
- MLH1 (mutL homolog 1)
- MSH2 (mutS homolog 2)
- NBN (nibrin)
- NF1 (neurofibromin 1)
- NF2 (NF2, moesin-ezrin-radixin like (MERLIN) tumor suppressor)
- NKX2-8 (NK2 homeobox 8)
- NUDT1 (nudix hydrolase 1)
- OGG1 (8-oxoguanine DNA glycosylase)
- PINX1 (PIN2 (TERF1) interacting telomerase inhibitor 1)
- PLK1 (polo like kinase 1)
- PLK3 (polo like kinase 3)
- POLD1 (DNA polymerase delta 1, catalytic subunit)
- POLE (DNA polymerase epsilon, catalytic subunit)
- PPP2R1A (protein phosphatase 2 scaffold subunit Aalpha)
- PRDM2 (PR/SET domain 2)
- PRDX1 (peroxiredoxin 1)
- PRF1 (perforin 1)
- PSMB9 (proteasome 20S subunit beta 9)
- RASSF1 (Ras association domain family member 1)
- RASSF5 (Ras association domain family member 5)
- RB1 (RB transcriptional corepressor 1)
- RGPD1 (RANBP2 like and GRIP domain containing 1)
- RINT1 (RAD50 interactor 1)
- ROBO1 (roundabout guidance receptor 1)
- S100A4 (S100 calcium binding protein A4)
- SCRIB (scribble planar cell polarity protein)
- SIRT2 (sirtuin 2)
- SMAD4 (SMAD family member 4)
- SMAD9 (SMAD family member 9)
- SMG1 (SMG1 nonsense mediated mRNA decay associated PI3K related kinase)
- SPRY2 (sprouty RTK signaling antagonist 2)
- SRPX (sushi repeat containing protein X-linked)
- SSBP2 (single stranded DNA binding protein 2)
- TGFBI (transforming growth factor beta induced)
- TNK1 (tyrosine kinase non receptor 1)
- TOM1L2 (target of myb1 like 2 membrane trafficking protein)
- TP53 (tumor protein p53)
- TP63 (tumor protein p63)
- TP73 (tumor protein p73)
- TPX2 (TPX2 microtubule nucleation factor)
- TRIM62 (tripartite motif containing 62)
- TSC2 (TSC complex subunit 2)
- USP44 (ubiquitin specific peptidase 44)
- WWOX (WW domain containing oxidoreductase)
- XPA (XPA, DNA damage recognition and repair factor)
- XPC (XPC complex subunit, DNA damage recognition and repair factor)

Link: http://www.informatics.jax.org/searches/Phat.cgi?id=MP:0008014
